Organism: Homo sapiens
Source: DrugCentral

Targets (13):
- HTR2A (5-hydroxytryptamine receptor 2A): pKi 5.62; gpcr
- CACNG1 (calcium voltage-gated channel auxiliary subunit gamma 1): pIC50 6.1; ion channel
- CYP3A4 (cytochrome P450 family 3 subfamily A member 4): pIC50 5.736; enzyme
- SCN3A (sodium voltage-gated channel alpha subunit 3): pIC50 4.35; ion channel
- CACNA1S (calcium voltage-gated channel subunit alpha1 S): pKi 6.42; ion channel
- CACNA1C (calcium voltage-gated channel subunit alpha1 C): blocker; mechanism of action; pIC50 7.319; ion channel
- CACNA1H (calcium voltage-gated channel subunit alpha1 H): pKi 4.017; ion channel
- HTR3A (5-hydroxytryptamine receptor 3A): blocker; pIC50 4.68; ion channel
- SCN2A (sodium voltage-gated channel alpha subunit 2): pIC50 4.35; ion channel
- SCN1A (sodium voltage-gated channel alpha subunit 1): pIC50 4.35; ion channel
- SLC22A1 (solute carrier family 22 member 1): pIC50 4.91; transporter
- ABCB1 (ATP binding cassette subfamily B member 1): pIC50 4.37; transporter
- KCNH2 (potassium voltage-gated channel subfamily H member 2): pIC50 4.76; ion channel

Compound: diltiazem
